Organism: Homo sapiens
Source: Enrichr library Rummagene kinases
Set type: gene sets mined from supplementary tables of open-access papers
Resource: https://rummagene.com/

Genes (17):
BGN, CEBPE, EBF1, FAM174B, GARIN5B, IGF1, IL7, KLF15, KREMEN2, MRAS, NEK6, PDE6G, RGS5, SCTR, SDC3, SLC2A5, ZP2

Gene set: PMC7810865-41598 2021 81000 MOESM1 ESM.xlsx-S3E-Unique To KIS1 EBF1 DOX Vs KIS-1 Empty DOX UHMK1
Study: PMC7810865
